# WAY-301471

Organism: Homo sapiens
Source: Probes & Drugs

Targets (5):
- NPSR1 (neuropeptide S receptor 1): biochemical pActivity 5.4
- RXFP1 (relaxin family peptide receptor 1): biochemical pActivity 5.05
- IMPA1 (inositol monophosphatase 1): biochemical pActivity 5.65
- AMPC: biochemical pActivity 5.55
- HPGD (15-hydroxyprostaglandin dehydrogenase): biochemical pActivity 4.7
